Organism: Arabidopsis thaliana
Source: Gene Ontology annotations
Aspect: biological process
Evidence codes: IBA biological aspect of ancestor; IDA direct assay; IEA electronic annotation; IGI genetic interaction; IMP mutant phenotype; TAS traceable author statement

Genes annotated directly (26):
- OCP3 (overexpressor of cationic peroxidase 3): involved in, IMP PMID:20836879; IMP PMID:21564353
- WRKY53 (WRKY family transcription factor): involved in, IMP PMID:22325892
- NPR4 (NPR1-like protein 4): involved in, IMP PMID:15634206; IEA; IBA
- JRG21 (jasmonate-regulated gene 21): acts upstream of or within, IGI with AT2G38240, AT3G11180, JRG21, AT5G05600 PMID:28559313 | involved in, IBA; IEA
- LecRK-I.9 (Concanavalin A-like lectin protein kinase family protein): acts upstream of or within, IMP PMID:29180381
- AT5G05600 (2-oxoglutarate (2OG) and Fe(II)-dependent oxygenase superfamily protein): acts upstream of or within, IGI with AT2G38240, AT3G11180, JRG21, AT5G05600 PMID:28559313 | involved in, IBA; IEA
- AT4G26120 (Ankyrin repeat family protein / BTB/POZ domain-containing protein): involved in, IEA; IBA
- GLYI4 (Lactoylglutathione lyase / glyoxalase I family protein): acts upstream of or within, IMP PMID:29852537
- AT1G16310 (Cation efflux family protein): acts upstream of or within, IMP PMID:29852537
- SYD (P-loop containing nucleoside triphosphate hydrolases superfamily protein): involved in, IMP PMID:19079584
- WRKY70 (WRKY DNA-binding protein 70): involved in, IMP PMID:14742872; IMP PMID:22325892; IMP PMID:28837631
- WRKY46 (WRKY DNA-binding protein 46): involved in, IMP PMID:22325892
- WRKY54 (WRKY DNA-binding protein 54): involved in, IMP PMID:28837631
- NPR1 (regulatory protein (NPR1)): involved in, IMP PMID:12615947; IEA; IBA
- JAZ10 (jasmonate-zim-domain protein 10): acts upstream of or within, IMP PMID:19151223 | involved in, IBA
- AT2G38240 (2-oxoglutarate (2OG) and Fe(II)-dependent oxygenase superfamily protein): acts upstream of or within, IGI with AT2G38240, AT3G11180, JRG21, AT5G05600 PMID:28559313 | involved in, IBA
- PAD4 (alpha/beta-Hydrolases superfamily protein): involved in, IGI with MPK4 PMID:16813576
- AT1G71020 (ARM repeat superfamily protein): acts upstream of or within, IMP PMID:26163577
- AT3G11180 (2-oxoglutarate (2OG) and Fe(II)-dependent oxygenase superfamily protein): acts upstream of or within, IGI with AT2G38240, AT3G11180, JRG21, AT5G05600 PMID:28559313 | involved in, IMP PMID:28559313; IBA; IEA
- AT3G53600 (C2H2-type zinc finger family protein): involved in, IMP PMID:17786451
- SSI2 (Plant stearoyl-acyl-carrier-protein desaturase family protein): acts upstream of or within, TAS PMID:16306139
- WRKY11 (WRKY DNA-binding protein 11): involved in, IDA PMID:26433201
- MYBR1 (myb domain protein r1): acts upstream of or within, IMP PMID:23067202
- NPR3 (NPR1-like protein 3): involved in, IEA; IBA
- SFR6 (sensitive to freezing 6): acts upstream of or within, IMP PMID:23064320
- ARR11 (response regulator 11): acts upstream of or within, IMP PMID:29852537

Genes annotated directly: involved in, IBA (15):
JAZ3 AT4G14720 JAZ12 JAZ1 JAZ4 JAZ8 TIFY10B AT3G22275 TIFY7 JAZ5 PPD1 TIFY8 JAZ7 JAZ6 JAZ11

GO term: regulation of jasmonic acid mediated signaling pathway
Any process that modulates the frequency, rate or extent of jasmonic acid mediated signaling pathway.
Identifier: GO:2000022
Synonyms: regulation of jasmonic acid mediated signalling pathway
Parent terms: is a regulation of signal transduction
Regulates: regulates jasmonic acid mediated signaling pathway
